Organism: Rattus norvegicus
Source: Alliance of Genome Resources disease annotations
Evidence codes: IEA electronic annotation

Associated genes (1):
- Six3 (SIX homeobox 3): implicated via orthology, IEA based on SIX3 (Hsa), Six3 (Mmu)

Disease: holoprosencephaly 2
A holoprosencephaly that has material basis in mutation in the homeobox-containing SIX3 gene on chromosome 2p21.
Identifier: DOID:0110872
Synonyms: HPE2
Parent terms: is a autosomal dominant disease; is a holoprosencephaly
